Gene set: RAX
Species: Homo sapiens
Database: Harmonizome dataset Pathway Commons Protein-Protein Interactions
Description: retina and anterior neural fold homeobox. This gene encodes a homeobox-containing transcription factor that functions in eye development. The gene is expressed early in the eye primordia, and is required for retinal cell fate determination and also regulates stem cell proliferation. Mutations in this gene have been reported in patients with defects in ocular development, including microphthalmia, anophthalmia, and coloboma.[provided by RefSeq, Oct 2009] (NCBI Entrez Gene Database, 30062)
Link: http://www.ncbi.nlm.nih.gov/gene/30062
Set type: interacting protein
Association: protein-protein associations from low-throughput or high-throughput protein-protein interaction data
Measurement: association by data aggregation

Genes (1):
- PAX6 (paired box 6)
